# HNRNPK

Organism: Homo sapiens
Source: Harmonizome dataset Pathway Commons Protein-Protein Interactions
Set type: interacting protein
Association: protein-protein associations from low-throughput or high-throughput protein-protein interaction data
Measurement: association by data aggregation

heterogeneous nuclear ribonucleoprotein K. This gene belongs to the subfamily of ubiquitously expressed heterogeneous nuclear ribonucleoproteins (hnRNPs). The hnRNPs are RNA binding proteins and they complex with heterogeneous nuclear RNA (hnRNA). These proteins are associated with pre-mRNAs in the nucleus and appear to influence pre-mRNA processing and other aspects of mRNA metabolism and transport. While all of the hnRNPs are present in the nucleus, some seem to shuttle between the nucleus and the cytoplasm. The hnRNP proteins have distinct nucleic acid binding properties. The protein encoded by this gene is located in the nucleoplasm and has three repeats of KH domains that binds to RNAs. It is distinct among other hnRNP proteins in its binding preference; it binds tenaciously to poly(C). This protein is also thought to have a role during cell cycle progession. Several alternatively spliced transcript variants have been described for this gene, however, not all of them are fully characterized. [provided by RefSeq, Jul 2008] (NCBI Entrez Gene Database, 3190)

Genes (2668):
A1CF, A2M, AAK1, AAMP, AARS1, AASS, ABAT, ABCB7, ABCD3, ABCE1, ABCF1, ABCF3, ABHD12, ABI1, ABL1, ABLIM1, ABLIM3, ABT1, ACAA1, ACACA, ACACB, ACAD9, ACADM, ACAT1, ACIN1,
ACLY, ACO2, ACOT13, ACOT8, ACOT9, ACOX1, ACP1, ACSM3, ACTA1, ACTA2, ACTB, ACTBL2, ACTC1, ACTG1, ACTG2, ACTL6A, ACTN1, ACTN4, ACTR1A, ACTR2, ACTR3, ADAMTSL4, ADAR, ADCY5, ADD1,
ADD3, ADNP, ADRB2, AFDN, AFG2A, AFG2B, AFG3L2, AGBL1, AGL, AGO1, AGO2, AGO3, AGRN, AHCY, AHNAK, AHSA1, AIFM1, AIMP1, AIMP2, AK2, AKAP1, AKAP8, AKAP8L, AKR1C1, AKR7A2,
ALB, ALDH18A1, ALDH1B1, ALDH2, ALDH3A2, ALDH9A1, ALDOA, ALDOC, ALG1, ALKBH5, ALKBH7, ALYREF, AMOTL1, AMPD1, ANAPC1, ANAPC2, ANAPC7, ANK2, ANKFY1, ANKHD1, ANKRD17, ANKRD28, ANKRD30B, ANLN, ANP32A,
ANP32B, ANXA1, ANXA11, ANXA2, ANXA4, ANXA6, ANXA7, AP1B1, AP2A1, AP2A2, AP2B1, AP2M1, AP2S1, AP3B1, AP3B2, AP3D1, APBB1, APBB1IP, APEX1, API5, APLP1, APOB, APOBEC3B, APOBEC3C, APOE,
APRT, AQR, ARAP1, ARCN1, ARF1, ARF3, ARF4, ARF5, ARF6, ARFGEF2, ARFIP1, ARG1, ARGLU1, ARHGAP1, ARHGAP17, ARHGAP21, ARHGEF1, ARHGEF11, ARHGEF12, ARHGEF2, ARHGEF6, ARID1A, ARL1, ARL2, ARL8A,
ARPC1A, ARPC2, ARPC3, ARPC4, ARPC5, ARPC5L, ARR3, ARRB1, ARRB2, ARSB, ASAH1, ASB2, ASCC2, ASCC3, ASF1A, ASF1B, ASNS, ASPH, ASS1, ATAD3A, ATG16L1, ATG3, ATG4A, ATG4B, ATG7,
ATIC, ATM, ATP1A1, ATP1A2, ATP1B3, ATP2A2, ATP5F1A, ATP5F1B, ATP5F1C, ATP5F1D, ATP5ME, ATP5MF, ATP5MG, ATP5MK, ATP5PB, ATP5PD, ATP5PF, ATP5PO, ATP6V1B2, ATP6V1G2, ATP9A, ATR, ATRX, ATXN10, ATXN2L,
AUH, AUP1, AURKA, AURKB, AZGP1, AZI2, BABAM1, BAG2, BAG3, BAG4, BAG6, BANF1, BASP1, BAX, BAZ1A, BCAP31, BCAR1, BCAR3, BCAS2, BCKDHA, BCL2L2-PABPN1, BCL7C, BCLAF1, BCR, BEND5,
BID, BLM, BLVRB, BMP2K, BMS1, BOLA2, BPIFC, BRD2, BRD4, BRD7, BRD8, BRI3BP, BRIX1, BROX, BSG, BSN, BTAF1, BTRC, BUB1, BUB1B, BUB3, BUD23, BUD31, BYSL, BZW1,
BZW2, C18orf32, C19orf53, C1QBP, C3, C8orf33, CACYBP, CAD, CALCOCO2, CALD1, CALM1, CALML5, CALR, CAMK1D, CAMK2A, CAMK2D, CAMK2G, CAMKK2, CAMSAP3, CAND1, CANX, CAP1, CAPG, CAPN1, CAPNS1,
CAPRIN1, CAPZA1, CAPZA2, CAPZB, CARD10, CARM1, CAT, CAV1, CAVIN1, CAVIN3, CBL, CBLB, CBR1, CBR3, CBS, CBX1, CBX3, CBX4, CCAR1, CCDC124, CCDC47, CCDC59, CCDC85C, CCDC86, CCDC88C,
CCM2L, CCN1, CCNB1, CCNT1, CCT2, CCT3, CCT4, CCT5, CCT6A, CCT7, CCT8, CD2AP, CD59, CD81, CDC16, CDC20, CDC23, CDC27, CDC42, CDC5L, CDC73, CDCA4, CDCP1, CDIPT, CDK1,
CDK12, CDK13, CDK2, CDK2AP1, CDK3, CDK4, CDK5, CDK7, CDK9, CDKN1A, CDKN2AIP, CDSN, CEBPB, CELF1, CELF2, CENPE, CENPF, CEPT1, CFAP410, CFL1, CFL2, CHCHD1, CHCHD3, CHCHD6, CHD1L,
CHD3, CHD4, CHD7, CHD8, CHEK1, CHERP, CHLSN, CHMP2A, CHMP4B, CHP1, CHTF18, CHTOP, CHUK, CIRBP, CIZ1, CKAP4, CKAP5, CKB, CLASP1, CLIC1, CLIC2, CLIC5, CLINT1, CLNS1A, CLP1,
CLPB, CLPP, CLPX, CLTA, CLTB, CLTC, CLTCL1, CMTM5, CMYA5, CNBP, CNDP2, CNGA3, CNN2, CNN3, CNNM3, CNOT1, CNOT10, CNOT12, CNOT3, CNP, COA6, COASY, COBLL1, COL17A1, COL8A1,
COLGALT1, COMT, COPA, COPB1, COPB2, COPE, COPG1, COPG2, COPRS, COPS3, COPS5, COPS6, CORO1B, CORO1C, COX17, COX4I1, COX5A, COX6C, COXFA4, CPA1, CPAP, CPNE1, CPNE3, CPSF1, CPSF2,
CPSF3, CPSF4, CPSF6, CPSF7, CPT1A, CPT2, CRKL, CRYBG1, CS, CSDE1, CSE1L, CSK, CSN2, CSNK1A1, CSNK1A1L, CSNK2A1, CSNK2A2, CSNK2B, CSTA, CSTB, CSTF1, CSTF2, CSTF3, CTCF, CTNNA1,
CTNNB1, CTNNBL1, CTNND1, CTPS1, CTSA, CTSD, CTSH, CTTN, CUL1, CUL2, CUL3, CUL4B, CUL5, CUL9, CWC15, CWF19L1, CWF19L2, CYB5B, CYB5R3, CYCS, CYP2C8, CYP4Z2P, DAB2, DAD1, DAGLB,
DAP3, DAPK3, DARS1, DARS2, DAZAP1, DBN1, DBR1, DCD, DCPH1, DCTN1, DCTN2, DCUN1D1, DCXR, DDB1, DDB2, DDOST, DDR1, DDRGK1, DDX1, DDX17, DDX18, DDX19A, DDX19B, DDX20, DDX21,
DDX23, DDX24, DDX27, DDX28, DDX39A, DDX39B, DDX3X, DDX3Y, DDX41, DDX42, DDX46, DDX47, DDX5, DDX50, DDX52, DDX54, DDX55, DDX56, DDX6, DECR1, DECR2, DEK, DENND3, DEPDC7, DGAT2L7P,
DGKE, DGKG, DGKZ, DHCR24, DHCR7, DHRS2, DHRS7, DHRS7B, DHX15, DHX16, DHX29, DHX30, DHX36, DHX38, DHX57, DHX8, DHX9, DIAPH1, DIAPH3, DIDO1, DIMT1, DIS3, DIS3L2, DKC1, DLAT,
DLD, DLST, DMAP1, DNAAF4, DNAH1, DNAH2, DNAJA1, DNAJA2, DNAJA3, DNAJA4, DNAJB1, DNAJB11, DNAJB5, DNAJB6, DNAJC10, DNAJC11, DNAJC13, DNAJC7, DNAJC9, DNM1, DNM1L, DNM2, DNMT1, DOCK1, DOCK2,
DOCK5, DOCK7, DOCK8, DOK1, DOK7, DPF2, DPM1, DPY30, DRG1, DSC1, DSC2, DSG1, DSG4, DSP, DST, DTD1, DTYMK, DUS3L, DUT, DYNC1H1, DYNC1I2, DYNC1LI1, DYNC1LI2, DYNLL1, E2F1,
EBNA1BP2, ECH1, ECPAS, ECT2, EDC4, EEA1, EED, EEF1A1, EEF1A1P5, EEF1A2, EEF1B2, EEF1D, EEF1E1, EEF1G, EEF2, EEFSEC, EFNB1, EFTUD2, EGFR, EHD1, EHD4, EHHADH, EHMT1, EIF2AK2, EIF2AK4,
EIF2B3, EIF2B4, EIF2D, EIF2S1, EIF2S2, EIF2S3, EIF3A, EIF3B, EIF3C, EIF3D, EIF3E, EIF3F, EIF3G, EIF3H, EIF3I, EIF3K, EIF3L, EIF3M, EIF4A1, EIF4A2, EIF4A3, EIF4B, EIF4E, EIF4ENIF1, EIF4G1,
EIF4G2, EIF4G3, EIF4H, EIF5, EIF5A, EIF5A2, EIF5AL1, EIF5B, EIF6, ELAVL1, ELF2, ELOB, ELOC, ELP1, EMD, EMG1, EML4, ENAH, ENO1, ENO2, ENO3, ENY2, EP400, EPB41, EPB41L1,
EPB41L2, EPB41L3, EPB41L5, EPDR1, EPHA2, EPHB4, EPHX1, EPN1, EPPK1, EPRS1, EPS15, EPS15L1, EPS8L2, ERAL1, ERBB2, ERCC1, ERCC3, ERCC6L, ERH, ERI1, ERLIN1, ERLIN2, ESD, ESF1, ESR1,
ESYT1, ESYT2, ETF1, ETFA, ETV6, EWSR1, EXOC1, EXOC2, EXOC3, EXOC4, EXOC5, EXOC7, EXOSC1, EXOSC10, EXOSC2, EXOSC3, EXOSC4, EXOSC5, EXOSC6, EXOSC7, EXOSC9, EZR, F7, F8, FAF1,
FAM120A, FAM162A, FAM186B, FAM91A1, FANCD2, FANCI, FAR1, FARP1, FARSB, FASN, FASTKD2, FASTKD4, FAU, FBL, FBXO22, FBXO6, FBXW7, FBXW8, FCF1, FDFT1, FEN1, FER, FERMT1, FERMT2, FERMT3,
FGFBP1, FHL2, FHOD1, FIP1L1, FIS1, FKBP1A, FKBP4, FKBP8, FLCN, FLG, FLG2, FLII, FLNA, FLNB, FLNC, FLOT1, FLOT2, FMR1, FN1, FNIP1, FOXK1, FOXK2, FSCN1, FTO, FTSJ3,
FUBP1, FUBP3, FUS, FXR1, FXR2, FYCO1, FYN, FYTTD1, G3BP1, G3BP2, G6PD, GAA, GABARAP, GABARAPL1, GABARAPL2, GAK, GALE, GALK1, GANAB, GAPDH, GAR1, GARS1, GART, GATAD2A, GATAD2B,
GCDH, GCN1, GDI2, GEMIN4, GEMIN5, GEMIN6, GFAP, GFI1B, GFM1, GGH, GID8, GIGYF1, GLA, GLO1, GLRX3, GLUD1, GLYR1, GM2A, GMDS, GMFB, GMPPA, GMPS, GNA14, GNAI3, GNAS,
GNB1, GNB1L, GNB2, GNB3, GNB4, GNL2, GNL3, GOLGA2, GOLGA4, GOLGA7, GOLGB1, GOT1, GP1BB, GPATCH4, GPC4, GPC6, GPI, GPKOW, GPRC5A, GPS2, GRAP2, GRB2, GRB7, GRPEL1, GRSF1,
GRWD1, GSDME, GSK3A, GSK3B, GSN, GSPT1, GSTK1, GSTM1, GSTM3, GSTO1, GSTP1, GTF2B, GTF2E1, GTF2E2, GTF2I, GTF3C1, GTF3C2, GTF3C3, GTF3C4, GTF3C5, GTPBP1, GTPBP10, GTPBP4, GUCY2F, GUF1,
GULP1, GVINP1, GYG1, GYS1, GZMA, GZMK, H1-0, H1-1, H1-10, H1-2, H1-3, H1-4, H1-5, H1-6, H2AC1, H2AC12, H2AC13, H2AC14, H2AC19, H2AC20, H2AC21, H2AC25, H2AC4, H2AC6, H2AC7,
H2AJ, H2AX, H2AZ2, H2BC11, H2BC12, H2BC12L, H2BC13, H2BC14, H2BC15, H2BC17, H2BC18, H2BC21, H2BC26, H2BC3, H2BC5, H2BC7, H2BC9, H3-3A, H3-4, H3C2, H4C6, HACD3, HACL2, HADHA, HADHB,
HARS1, HARS2, HASPIN, HAT1, HAUS7, HAX1, HBA2, HBE1, HBG1, HBG2, HBS1L, HBZ, HCFC1, HCFC2, HCK, HDAC1, HDAC2, HDAC6, HDHD5, HDLBP, HEATR1, HEBP1, HEBP2, HELLS, HERC2,
HEXIM1, HEXIM2, HIC2, HIGD1A, HIP1, HIP1R, HIRA, HK2, HKDC1, HLA-B, HLTF, HM13, HMGA1, HMGB1, HMGB2, HMGB3, HNF4A, HNRNPA0, HNRNPA1, HNRNPA1L2, HNRNPA2B1, HNRNPA3, HNRNPAB, HNRNPC, HNRNPCL1,
HNRNPD, HNRNPDL, HNRNPF, HNRNPH1, HNRNPH2, HNRNPH3, HNRNPL, HNRNPLL, HNRNPM, HNRNPR, HNRNPU, HNRNPUL1, HNRNPUL2, HP1BP3, HPRT1, HPSE, HRNR, HS2ST1, HSCB, HSD17B10, HSD17B12, HSD17B4, HSD17B8, HSDL2, HSP90AA1,
HSP90AA2P, HSP90AB1, HSP90AB2P, HSP90B1, HSPA12A, HSPA1B, HSPA1L, HSPA4, HSPA4L, HSPA5, HSPA6, HSPA7, HSPA8, HSPA9, HSPB1, HSPBP1, HSPD1, HSPE1, HSPG2, HSPH1, HTATSF1, HTRA1, HUWE1, HYOU1, IARS1,
ICAM1, IDH1, IDH2, IDH3A, IDH3B, IDH3G, IDI1, IDS, IFI16, IGF2BP1, IGF2BP2, IGF2BP3, IGF2R, IGHG1, IGHG2, IGHM, IGKV1-5, IGSF8, IK, IKBKE, ILF2, ILF3, ILK, IMMT, IMP3,
IMPDH2, INPP4B, INPPL1, INTS1, INTS12, INTS13, INTS3, INTS6, INTS8, IPO13, IPO4, IPO5, IPO7, IPO9, IQCB1, IQCH, IQGAP1, IQGAP2, IQGAP3, IQSEC1, IRAK1, IRGQ, IRS4, ISG15, IST1,
ITGA4, ITGA5, ITGAV, ITGB1, ITGB4, ITK, ITPK1, ITPR3, ITSN2, IVNS1ABP, JUN, JUP, KANK2, KANSL1, KARS1, KBTBD6, KCNAB1, KCNAB2, KCNH2, KCTD12, KDM1A, KEAP1, KHDRBS1, KHDRBS2, KHDRBS3,
KHSRP, KIDINS220, KIF11, KIF21A, KIF26A, KIF27, KIF2A, KIF2C, KIF4A, KIFBP, KIFC1, KLB, KLHL12, KMT2D, KNL1, KPNA1, KPNA2, KPNA4, KPNB1, KRT1, KRT10, KRT13, KRT14, KRT15, KRT16,
KRT17, KRT18, KRT19, KRT2, KRT24, KRT27, KRT3, KRT31, KRT32, KRT33B, KRT35, KRT4, KRT5, KRT6A, KRT6B, KRT6C, KRT7, KRT71, KRT73, KRT75, KRT76, KRT77, KRT78, KRT8, KRT80,
KRT81, KRT82, KRT85, KRT9, KRTCAP2, KTI12, KTN1, KYAT3, KYNU, LACTB, LAD1, LAMA5, LAMB2, LAMP1, LANCL1, LARP1, LARP1B, LARP4, LARP4B, LARS1, LAS1L, LASP1, LBR, LCP1, LDHA,
LDHB, LDLRAP1, LENG8, LENG9, LEO1, LETM1, LETM2, LGALS1, LGALS3BP, LGALS7B, LGMN, LGR4, LIG3, LIMA1, LIMS1, LIN28A, LIN28B, LIN7A, LIN7C, LLGL1, LLGL2, LLPH, LMAN1, LMAN2, LMNA,
LMNB1, LMO7, LONP1, LRBA, LRP11, LRP1B, LRP4, LRPPRC, LRRC1, LRRC15, LRRC40, LRRC47, LRRC59, LRRFIP2, LRRK1, LRWD1, LSG1, LSM1, LSM12, LSM14A, LSM14B, LSM2, LSM3, LSM4, LSM6,
LSM7, LTV1, LUC7L, LUC7L2, LUC7L3, LUZP1, LUZP2, LYAR, LYN, LYPLA1, LYPLA2, LYPLAL1, LYZ, M6PR, MACF1, MACROD1, MACROH2A1, MAD1L1, MAD2L1, MAGED1, MAGED2, MAGEE2, MAGOH, MAGT1, MAIP1,
MAP1A, MAP1B, MAP1LC3A, MAP1LC3B, MAP1S, MAP2K2, MAP2K3, MAP2K4, MAP2K7, MAP3K1, MAP3K11, MAP3K14, MAP3K7, MAP4, MAP4K4, MAP7, MAP7D1, MAPK1, MAPK10, MAPK13, MAPK14, MAPK3, MAPK8, MAPKAP1, MAPKAPK2,
MAPRE1, MARCKS, MARCKSL1, MARK1, MARK2, MARK3, MARK4, MARS1, MAT2A, MATR3, MAX, MBD3, MBNL1, MCCC1, MCCC2, MCM2, MCM3, MCM4, MCM5, MCM6, MCM7, MDH2, MDM2, MDN1, ME2,
MED1, MED12, MED12L, MED14, MED16, MED4, MELK, MEMO1, MEPCE, MET, METTL1, METTL13, MFAP2, MGME1, MICU1, MICU2, MIDEAS, MIF, MKI67, MLEC, MLF2, MLH1, MLKL, MLLT11, MMP2,
MMS19, MOB1A, MOGS, MORF4L1, MORF4L2, MOV10, MPG, MPHOSPH10, MPO, MPP1, MPP2, MPRIP, MRE11, MRGBP, MRM1, MRPL11, MRPL12, MRPL13, MRPL15, MRPL16, MRPL18, MRPL19, MRPL23, MRPL40, MRPL41,
MRPL43, MRPL48, MRPL9, MRPS11, MRPS12, MRPS14, MRPS15, MRPS16, MRPS17, MRPS18B, MRPS18C, MRPS2, MRPS22, MRPS23, MRPS26, MRPS27, MRPS28, MRPS31, MRPS34, MRPS35, MRPS6, MRPS7, MRPS9, MRTO4, MSH2,
MSH3, MSH6, MSI2, MSN, MTA2, MTA3, MTAP, MTDH, MTFMT, MTHFD1, MTHFD1L, MTPN, MTREX, MVP, MYBBP1A, MYC, MYCBP2, MYH1, MYH10, MYH14, MYH9, MYL12A, MYL12B, MYL4, MYL6,
MYL6B, MYO15B, MYO18A, MYO1A, MYO1B, MYO1C, MYO3B, MYO5C, MYO6, MYO9A, MYO9B, MYOCD, NAA10, NAA15, NAA38, NACA, NACC1, NAP1L1, NAP1L4, NAPA, NAPG, NARS1, NARS2, NASP, NAT10,
NAT8B, NBN, NBPF8, NBR1, NCAPD2, NCAPD3, NCAPG, NCAPH, NCBP1, NCCRP1, NCK2, NCOA5, NCOA7, NCOR1, NCOR2, NDC80, NDUFA13, NDUFA2, NDUFA5, NDUFA8, NDUFA9, NDUFAF3, NDUFAF4, NDUFS1, NDUFS2,
NDUFS3, NDUFS7, NDUFV2, NECAP2, NEDD4, NEDD8, NEFH, NEK1, NEK9, NELFA, NELFB, NELFCD, NELFE, NEXN, NF1, NFATC2IP, NFIC, NFKB1, NFKB2, NHERF1, NHP2, NIBAN2, NIF3L1, NIP7, NIPBL,
NIPSNAP1, NIPSNAP2, NISCH, NKRF, NKTR, NME1, NME2, NMT1, NOA1, NOB1, NOC2L, NOC3L, NOC4L, NOLC1, NOM1, NOMO3, NONO, NOP10, NOP14, NOP16, NOP2, NOP53, NOP56, NOP58, NOP9,
NPDC1, NPEPPS, NPLOC4, NPM1, NQO1, NQO2, NR2C2, NR2F2, NR2F6, NRG1, NSD2, NSDHL, NSF, NSMAF, NSRP1, NSUN2, NSUN5, NTPCR, NUAK1, NUCLEOLIN, NUDC, NUDT1, NUDT16, NUDT16L1, NUDT21,
NUF2, NUFIP2, NUMA1, NUP107, NUP133, NUP153, NUP155, NUP188, NUP205, NUP210, NUP214, NUP37, NUP88, NUP93, NUSAP1, NXF1, OAT, OGT, OLA1, OPA1, ORC2, ORC3, OSBPL8, OTUB1, OXSR1,
P4HA1, P4HA2, P4HB, PA2G4, PABPC1, PABPC3, PABPC4, PABPN1, PACS1, PAFAH1B2, PAFAH1B3, PAICS, PAIP1, PAIP2, PAK1, PAK4, PAK5, PARN, PARP1, PARP4, PARVA, PARVB, PATL1, PATZ1, PAWR,
PAXIP1, PBRM1, PBXIP1, PC, PCBD1, PCBP1, PCBP2, PCBP3, PCCA, PCCB, PCF11, PCID2, PCK2, PCM1, PCMT1, PCNA, PCNT, PCYOX1, PDAP1, PDCD10, PDCD5, PDCD6, PDCD6IP, PDE4D, PDF,
PDHA1, PDHB, PDIA3, PDIA4, PDIA6, PDLIM5, PDLIM7, PDPK1, PDXK, PEBP1, PECR, PEF1, PEG10, PEG3, PELI2, PELO, PELP1, PES1, PEX19, PFDN2, PFKFB3, PFKL, PFKM, PFKP, PFN1,
PFN2, PGAM1, PGAM2, PGAM4, PGAM5, PGD, PGK1, PGM2, PGRMC1, PGRMC2, PHB1, PHB2, PHF3, PHF5A, PHGDH, PHKA2, PI4KA, PIAS1, PIAS3, PICALM, PIGK, PIK3C2A, PIK3CA, PIK3CB, PIK3R1,
PIK3R2, PIK3R3, PIK3R4, PIM1, PIN1, PIP, PIP4K2A, PITX2, PKLR, PKM, PKN1, PKN2, PKP1, PKP2, PKP3, PLCB3, PLCD3, PLEC, PLK1, PLOD1, PLOD3, PLRG1, PLS3, PMVK, PNKD,
PNKP, PNN, PNO1, PNP, PNPLA6, POF1B, POFUT2, POGZ, POLB, POLD1, POLD2, POLD3, POLDIP2, POLDIP3, POLE, POLG, POLG2, POLR1A, POLR1B, POLR1C, POLR1E, POLR1F, POLR1G, POLR2A, POLR2B,
POLR2C, POLR2E, POLR2H, POLR2I, POLR3A, POLR3C, POLR3D, POLR3E, POLRMT, POP1, POP4, POP5, POTEKP, POU5F1, PPA1, PPFIA1, PPIA, PPID, PPIH, PPIL1, PPIL4, PPL, PPM1A, PPM1B, PPM1D,
PPP1CA, PPP1CB, PPP1CC, PPP1R10, PPP1R12A, PPP1R9B, PPP2CA, PPP2CB, PPP2R1A, PPP2R1B, PPP2R2B, PPP2R2D, PPP2R5C, PPP3CA, PPP3CB, PPP4C, PPP6C, PPP6R3, PPT1, PRCC, PRDX1, PRDX2, PRDX3, PRDX4, PRDX6,
PRH2, PRKAA1, PRKAA2, PRKAB1, PRKAB2, PRKACA, PRKAG1, PRKAG2, PRKAR2A, PRKCA, PRKCB, PRKCD, PRKCI, PRKCSH, PRKCZ, PRKD1, PRKDC, PRKN, PRKRA, PRMT1, PRMT2, PRMT3, PRMT5, PRP4K, PRPF19,
PRPF3, PRPF31, PRPF38B, PRPF39, PRPF4, PRPF40A, PRPF6, PRPF8, PRPH, PRPS2, PRRC2A, PRRC2C, PRSS1, PRXL2A, PSD4, PSIP1, PSMA1, PSMA2, PSMA3, PSMA4, PSMA5, PSMA6, PSMA7, PSMB1, PSMB2,
PSMB3, PSMB4, PSMB5, PSMB6, PSMC1, PSMC2, PSMC3, PSMC4, PSMC5, PSMC6, PSMD1, PSMD11, PSMD12, PSMD13, PSMD2, PSMD3, PSMD4, PSMD6, PSMD9, PSME3, PSME4, PSMG1, PSMG2, PSPC1, PSTPIP2,
PTBP1, PTBP2, PTBP3, PTCD1, PTCD3, PTCH2, PTGES2, PTGES3, PTK2, PTK2B, PTMA, PTPN11, PTPN14, PTPN23, PTRH2, PUF60, PUM1, PUM2, PUM3, PURA, PUS1, PUS7, PUS7L, PWP1, PXN,
PYCR1, PYCR3, PYGB, PYGL, QARS, QKI, QPCT, R3HCC1, RAB10, RAB11A, RAB11B, RAB11FIP5, RAB14, RAB15, RAB1A, RAB1B, RAB21, RAB33B, RAB35, RAB39A, RAB3GAP2, RAB5C, RAB6A, RAB7A, RAC1,
RAC2, RACGAP1, RACK1, RAD18, RAD21, RAD23A, RAD50, RAE1, RAF1, RAI14, RALY, RAMAC, RAN, RANBP1, RANBP2, RANBP6, RANBP9, RANGAP1, RAP1B, RAP2B, RAP2C, RAPGEF2, RARS1, RARS2, RASAL3,
RASSF1, RASSF5, RAVER1, RBBP4, RBBP5, RBBP6, RBBP7, RBFOX2, RBM10, RBM12, RBM12B, RBM14, RBM15, RBM15B, RBM17, RBM19, RBM22, RBM25, RBM26, RBM27, RBM28, RBM3, RBM34, RBM39, RBM4,
RBM41, RBM42, RBM45, RBM4B, RBM7, RBMX, RBMXL1, RBMXL2, RBMY1J, RCBTB1, RCC1, RCC2, RCN1, RCN2, RCOR1, RDX, RECQL, RECQL4, RFC1, RFC2, RFC3, RFC4, RFC5, RFT1, RFX1,
RFX5, RGS3, RIF1, RING1, RIOK1, RNASEH1, RNF130, RNF17, RNF2, RNF32-DT, RNGTT, RNH1, RNMT, RNPS1, RO60, ROCK1, ROCK2, RPA1, RPA2, RPA3, RPAP2, RPAP3, RPF2, RPL10, RPL10A,
RPL10L, RPL11, RPL12, RPL13, RPL13A, RPL14, RPL15, RPL17, RPL18, RPL18A, RPL19, RPL21, RPL22, RPL23, RPL23A, RPL24, RPL26, RPL26L1, RPL27, RPL27A, RPL28, RPL29, RPL3, RPL30, RPL31,
RPL32, RPL34, RPL35, RPL35A, RPL36, RPL36A, RPL36AL, RPL37, RPL37A, RPL38, RPL4, RPL5, RPL6, RPL7, RPL7A, RPL7L1, RPL8, RPLP0, RPLP1, RPLP2, RPN1, RPN2, RPP30, RPP38, RPS10,
RPS11, RPS12, RPS13, RPS14, RPS15, RPS15A, RPS16, RPS17, RPS18, RPS19, RPS19BP1, RPS2, RPS20, RPS21, RPS23, RPS24, RPS25, RPS26, RPS27, RPS27L, RPS28, RPS29, RPS3, RPS3A, RPS4X,
RPS4Y1, RPS4Y2, RPS5, RPS6, RPS6KA1, RPS6KA3, RPS6KA4, RPS6KA6, RPS6KB2, RPS7, RPS8, RPS9, RPSA, RPTN, RRBP1, RRP1, RRP12, RRP1B, RRS1, RSL1D1, RSU1, RTCA, RTCB, RTRAF, RUVBL1,
RUVBL2, RXRB, S100A10, S100A11, S100A16, S100A6, S100A7, S100A8, S100A9, S1PR5, SACK1H, SACM1L, SACS, SAFB, SAFB2, SAG, SAMHD1, SAR1A, SAR1B, SARS1, SART1, SART3, SCAF11, SCAF4, SCAF8,
SCAMP3, SCAP, SCIN, SCO2, SCRIB, SCYL2, SDAD1, SDC3, SDCBP, SDF4, SDHA, SDHB, SEC13, SEC16A, SEC22B, SEC23A, SEC23B, SEC24A, SEC24B, SEC24C, SEC31A, SEC31B, SEC61A1, SEC61B, SEH1L,
SENP2, SENP3, SEPTIN2, SEPTIN7, SEPTIN9, SERBP1, SERPINB12, SERPINB13, SERPINB2, SERPINB3, SERPINB4, SERPINH1, SERTAD4, SET, SETX, SF1, SF3A1, SF3A2, SF3A3, SF3B1, SF3B2, SF3B3, SF3B4, SF3B5, SFI1,
SFN, SFPQ, SFXN1, SGO2, SGPL1, SH3GLB2, SH3KBP1, SHC1, SHMT1, SHMT2, SHOC2, SHROOM3, SIK2, SIK3, SIN3A, SIPA1, SIRT1, SKA1, SKA2, SKA3, SKP1, SLC16A1, SLC1A3, SLC1A5, SLC25A1,
SLC25A10, SLC25A11, SLC25A12, SLC25A13, SLC25A18, SLC25A3, SLC25A31, SLC25A4, SLC25A5, SLC25A6, SLC27A2, SLC2A1, SLC37A4, SLC3A2, SLIRP, SLIT2, SLK, SLTM, SMAD3, SMAP2, SMARCA2, SMARCA4, SMARCA5, SMARCAD1, SMARCAL1,
SMARCB1, SMARCC1, SMARCC2, SMARCD1, SMARCE1, SMC1A, SMC2, SMC3, SMC4, SMCHD1, SMN2, SMU1, SMURF1, SMURF2, SNAP23, SNAPC4, SND1, SNRNP200, SNRNP27, SNRNP40, SNRNP70, SNRPA, SNRPA1, SNRPB, SNRPB2,
SNRPC, SNRPD1, SNRPD2, SNRPD3, SNRPE, SNRPF, SNRPG, SNU13, SNUPN, SNW1, SNX12, SNX2, SNX3, SORBS3, SOS1, SOX15, SPATS2L, SPECC1, SPECC1L, SPEN, SPIN1, SPIN3, SPINDOC, SPR, SPRR2A,
SPRR2B, SPRR2D, SPRR2E, SPRR2G, SPTAN1, SPTBN1, SPTLC1, SQOR, SQSTM1, SRC, SREK1, SRI, SRM, SRP14, SRP19, SRP54, SRP68, SRP72, SRP9, SRPK1, SRPK2, SRPK3, SRPRA, SRPRB, SRPX,
SRRM1, SRRM2, SRRT, SRSF1, SRSF10, SRSF11, SRSF2, SRSF3, SRSF4, SRSF5, SRSF6, SRSF7, SRSF9, SSB, SSBP1, SSR1, SSR3, SSR4, SSRP1, SSUH2, ST13, STAB1, STAG1, STAG2, STAT1,
STAT2, STAT3, STAT5B, STAU1, STBD1, STIP1, STK10, STK24, STK3, STK33, STK38, STK4, STMN1, STOM, STOML2, STON2, STRAP, STRBP, STUB1, STX4, STXBP3, SUB1, SUCLG1, SUGP2, SUGT1,
SUMO1, SUMO2, SUMO3, SUMO4, SUPT16H, SUPT4H1, SUPT5H, SUPV3L1, SURF4, SV2A, SVIL, SYK, SYMPK, SYNCRIP, SYNE1, SYNGR1, SYNJ2BP, SYNPO, TAB1, TAF1, TAF12, TAF15, TAF5L, TAF9, TAGLN2,
TANC2, TANK, TAOK1, TAOK2, TARDBP, TARS1, TARS2, TBC1D15, TBC1D2B, TBK1, TBKBP1, TBL1XR1, TBL2, TBP, TCEA2, TCERG1, TCOF1, TCP1, TECR, TEFM, TENM3, TERF2IP, TEX10, TF, TFAM,
TFB2M, TFG, TFPI, TFRC, TGM1, TGM2, TGM3, THAP1, THBS1, THEM6, THOC1, THOC2, THOC6, THRAP3, THUMPD1, TIA1, TIAL1, TIMM10, TIMM23, TIMM44, TIMM50, TJP1, TJP2, TK1, TKT,
TLN1, TLN2, TM9SF2, TMC1, TMED10, TMED2, TMED9, TMEM109, TMEM160, TMEM205, TMEM214, TMEM33, TMOD3, TMPO, TMX1, TNFAIP2, TNIK, TNK1, TNK2, TNPO1, TNPO2, TNPO3, TNRC6B, TNS2, TOB1,
TOE1, TOMM22, TOMM34, TOMM70, TOP1, TOP2A, TOP2B, TOX4, TP53, TP53BP1, TP63, TPI1, TPM1, TPM2, TPM3, TPM4, TPR, TPX2, TRA2A, TRA2B, TRAP1, TRIM21, TRIM25, TRIM28, TRIM29,
TRIM41, TRIM45, TRIP12, TRIP13, TRMT112, TRMT1L, TRMT2A, TRMT6, TRMT61A, TRMT61B, TRPV4, TRRAP, TRUB1, TSG101, TSLIG2, TSLIG3A, TSLIG3B, TSN, TSR1, TSR2, TTBK2, TTC1, TTC27, TTC9C, TTK,
TTLL12, TTN, TUBA1A, TUBA1B, TUBA1C, TUBA3C, TUBA3E, TUBA4A, TUBA8, TUBB, TUBB1, TUBB2A, TUBB2B, TUBB3, TUBB4A, TUBB4B, TUBB6, TUBB8, TUBG1, TUBGCP2, TUBGCP3, TUBGCP4, TUFM, TUT4, TWF1,
TXN, TYMS, U2AF1, U2AF2, U2SURP, UACA, UBA1, UBA5, UBA52, UBAP2L, UBB, UBC, UBD, UBE2C, UBE2I, UBE2L3, UBE2M, UBE2N, UBE2NL, UBE2Q1, UBE2S, UBE3C, UBFD1, UBL4A, UBL5,
UBN1, UBR2, UBR4, UBR5, UBTF, UCHL5, UCK2, UFL1, UGDH, UHRF1, ULK3, UMPS, UNC45A, UNC80, UPF1, UPF2, UQCRC1, UQCRC2, URI1, USO1, USP10, USP14, USP15, USP24, USP39,
USP48, USP7, UTP14A, UTP18, UTP23, UTP3, UTRN, VAMP3, VAMP8, VAPA, VARS1, VARS2, VASP, VAT1, VAV1, VAV2, VAV3, VCAM1, VCL, VCP, VDAC1, VDAC2, VHL, VIM, VPS13D,
VPS26A, VPS28, VPS33A, VPS33B, VPS35, VPS36, VPS45, VPS51, VRK1, VSIG8, VTA1, VTN, WAPL, WBP2, WBP4, WDFY3, WDR1, WDR11, WDR18, WDR26, WDR33, WDR36, WDR45B, WDR48, WDR5,
WDR6, WDR62, WDR77, WEE1, WIZ, WRNIP1, WWOX, XAB2, XPNPEP3, XPO1, XPO5, XPO6, XPOT, XRCC1, XRCC5, XRCC6, XRN1, XRN2, YAE1, YARS1, YARS2, YBEY, YBX1, YBX3, YEATS4,
YES1, YLPM1, YTHDC2, YTHDF1, YTHDF2, YTHDF3, YWHAB, YWHAE, YWHAG, YWHAH, YWHAQ, YWHAZ, YY1, ZBTB4, ZBTB7C, ZC2HC1A, ZC3H11A, ZC3H14, ZC3H15, ZC3H4, ZC3HAV1, ZC3HAV1L, ZC3HC1, ZCCHC3, ZCCHC8,
ZFP91, ZFR, ZMPSTE24, ZNF121, ZNF207, ZNF281, ZNF326, ZNF346, ZNF510, ZNF512B, ZNF638, ZNF676, ZNF787, ZNFX1, ZNG1F, ZRANB2, ZW10, ZYX

Link: http://www.ncbi.nlm.nih.gov/gene/3190
